# oxoglutarate dehydrogenase (succinyl-transferring) activity

Organism: Saccharomyces cerevisiae S288C
Source: Gene Ontology annotations
Aspect: molecular function
Evidence codes: IBA biological aspect of ancestor; IDA direct assay; IEA electronic annotation; IMP mutant phenotype; RCA reviewed computational analysis; TAS traceable author statement

Catalysis of the reaction: N(6)-[(R)-lipoyl]-L-lysyl-[dihydrolipoyllysine-residue succinyltransferase] + 2-oxoglutarate + H+ = N(6)-[(R)-S(8)-succinyldihydrolipoyl]-L-lysyl-[dihydrolipoyllysine-residue succinyltransferase] + CO2.

Genes annotated directly (4):
- KGD1 (alpha-ketoglutarate dehydrogenase KGD1): contributes to, RCA (part of aerobic respiration; occurs in mitochondrion; has input 2-oxoglutarate(2-); has input coenzyme A(4-); has input NAD(1-)) | enables, TAS PMID:9175438; TAS (part of cellular respiration) PMID:9175438; IEA; IBA; 1 more
- KGD2 (dihydrolipoyl transsuccinylase): contributes to, RCA (part of aerobic respiration; occurs in mitochondrion; has input 2-oxoglutarate(2-); has input coenzyme A(4-); has input NAD(1-))
- KGD4 (alpha-ketoglutarate dehydrogenase subunit KGD4): contributes to, IDA PMID:25165143; IMP PMID:25165143; RCA (part of aerobic respiration; occurs in mitochondrion; has input 2-oxoglutarate(2-); has input coenzyme A(4-); has input NAD(1-))
- LPD1 (dihydrolipoyl dehydrogenase): contributes to, RCA (part of aerobic respiration; occurs in mitochondrion; has input 2-oxoglutarate(2-); has input coenzyme A(4-); has input NAD(1-)) | enables, IMP PMID:3528755

Complexes and other annotated entities (1):
- Mitochondrial 2-oxoglutarate dehydrogenase complex: enables, IDA PMID:25165143; RCA (part of primary metabolic process; occurs in cytosol; has input 2-oxoglutarate(2-); has input coenzyme A(4-); has input NAD(1-)); RCA (part of aerobic respiration; occurs in mitochondrion; has input 2-oxoglutarate(2-); has input coenzyme A(4-); has input NAD(1-))

Identifier: GO:0004591
Synonyms: oxoglutarate dehydrogenase (lipoamide) activity
Parent terms: is a oxidoreductase activity, acting on the aldehyde or oxo group of donors, disulfide as acceptor
